Compound: PD166073
Species: Homo sapiens
Database: Probes & Drugs

Targets (9):
- APEX1 (apurinic/apyrimidinic endodeoxyribonuclease 1): biochemical pActivity 4.8
- FBXO3 (F-box protein 3): biochemical pActivity 5.0
- KMT2A (lysine methyltransferase 2A): biochemical pActivity 4.8
- NFKB1 (nuclear factor kappa B subunit 1): biochemical pActivity 8.46
- MEN1 (menin 1): biochemical pActivity 4.8
- CYP1A2 (cytochrome P450 family 1 subfamily A member 2): biochemical pActivity 4.8
- CYP3A4 (cytochrome P450 family 3 subfamily A member 4): biochemical pActivity 4.4
- LMNA (lamin A/C): biochemical pActivity 5.25
- TSHR (thyroid stimulating hormone receptor): biochemical pActivity 5.2
